Organism: Drosophila melanogaster
Source: Alliance of Genome Resources curated wild-type expression

Genes expressed here (3):
- amn (amnesiac): (adult stage, in situ reporter) PMID:18395827
- ChAT (Choline acetyltransferase): (adult stage, in situ reporter) PMID:19140035
- ple (pale): (adult stage, in situ reporter) PMID:18395827

Structure: mushroom body beta' anterior-posterior layer
Anterior-most layer of the mushroom body beta' lobe.
Identifier: FBbt:00100269
Synonyms: mushroom body beta' anterior-posterior stratum
Parent terms: is a mushroom body beta' lobe layer
